Hepatitis B virus ayw/France/Tiollais/1979: curated Gene Ontology annotations
Source: UniProt-GOA
Evidence codes: IPI physical interaction

protein binding (molecular function, GO:0005515)
- X (Protein X): enables, IPI with UniProtKB:P31749 PMID:22309289; enables, IPI with UniProtKB:P31750 PMID:22309289
